Organism: Homo sapiens
Source: Harmonizome dataset GO Biological Process Annotations 2015
Set type: biological process

Genes (116):
WNT6, GREM1, OPA1, COQ7, BCAS3, HAND1, ROCK2, SOX9, TGIF1, ZIC5, ENAH, RET, SKI, STK4, PRKACB, STIL, HNF1B, SHH, CECR2, TEAD2, VANGL2, APAF1, SOX4, SETD2, PAX2,
VASP, LRP6, SALL4, KDM6A, ZIC2, MAP3K7, PTK7, PAX3, TRAF6, PTCH1, LIAS, LMO4, IPMK, WNT9B, ALX1, TBXT, STK3, TULP3, FZD3, KIF20B, SEC24B, CDH1, COBL, MIB1, PAX8,
CELSR1, IFT52, BCL10, ADM, ARID1A, GLMN, DVL2, FZD6, SCRIB, IFT172, TRIM71, SEMA4C, PHACTR4, ARHGAP35, ITGB1BP1, SIX1, HECTD1, WNT5A, HOXA1, CTNNB1, TGM2, DEAF1, SOX8, PODXL, GRHL2,
CASP8, WNT4, SUFU, PFN1, DAB2IP, SFRP2, SALL1, BMP4, TWIST1, RARA, TSC1, EDAR, RARG, TCTN1, FGF10, EDA, NOG, GATA3, GDNF, ZEB2, DLC1, SOX11, PRICKLE1, FUZ, PRKACA,
NCKAP1, VEGFA, SDCCAG8, KAT2A, MED12, SFRP1, LHX2, IFT122, GRHL3, PLXNB2, BCL2L11, TSC2, BBS4, IFT57, NOTCH1, SHROOM3

Gene set: tube formation
Creation of the central hole of a tube in an anatomical structure through which gases and/or liquids flow. (Gene Ontology, GO_0035148)
Link: http://amigo.geneontology.org/amigo/term/GO:0035148
